GO term: positive regulation of bile acid secretion
Species: Canis lupus familiaris
Database: Gene Ontology annotations
Description: Any process that activates or increases the frequency, rate or extent of the controlled release of bile acid from a cell or a tissue.
Identifier: GO:0120189
Parent terms: is a positive regulation of organic acid transport; is a positive regulation of secretion; is a regulation of bile acid secretion
Regulates: positively regulates bile acid secretion
Aspect: biological process
Evidence codes: IEA electronic annotation

Genes annotated directly (1):
- ABCB11 (ATP binding cassette subfamily B member 11): involved in, IEA
